Organism: Homo sapiens
Source: Enrichr library Enrichr Users Contributed Lists 2020
Set type: gene lists contributed by users
Resource: https://maayanlab.cloud/Enrichr

Genes (71):
SLX1B, FAH, ECE2, SPRY2, TRH, DGAT1, BOLA2, TARDBP, MYOCD, NXPH1, GCLC, PDE9A, PCDH17, GPATCH1, TCF21, COX6B1, THBS3, HNF4A, RRAD, PJA1, VPS28, MYLIP, MIR1224, MRPL15, MRPL35,
PPM1K, AASDHPPT, RABEP1, FGFRL1, TTYH2, FBXO5, RPL38, DTX3, IMMT, IKBKG, SLX1A, NMUR2, DDX6, HCN3, KBTBD3, TWIST1, CREBZF, TET2, BOLA2B, GTF2A2, PDX1, UPK1A, HPX, ARMCX1, CCSAP,
WWP1, MTX1, RNF2, DNTT, GRM7, ALG3, RASL11A, RTKN, RIMKLB, SLC39A4, HNRNPA0, RIN2, PTPN9, ERGIC1, FAM162A, CDH16, CDH1, PRR32, MEX3B, RBP7, ARHGEF25

Gene set: H3K4me2 gene list
